Kinase: STK26 (serine/threonine kinase 26)
Species: Homo sapiens
Database: KEA3, STRING library
Content: functional partners from STRING

Associated proteins (780):
DUSP23, MAST1, GORASP1, SRPK1, ASPN, FGL1, MMGT1, TLR5, PTMA, PALS2, PKN2, HSP90AB1, WDR44, UNC13D, ASNS, LRRC18, LRRN3, ZNF710, STRADA, MOB3A, DLC1, MTOR, NEK2, IGFALS, MYL12B,
THAP4, HTATIP2, DNAI4, PHKG2, LRIG1, LRRC8D, AADAT, SLIT2, VBP1, BLZF1, LRIT1, ZRANB1, BGN, LRIT2, SPAST, PPP1R42, MAP3K3, RANBP9, STRN3, RAPGEF6, USP6, PALS1, PHLPP2, CAPG, LRFN2,
AKT1, MAPK4, RHOJ, HEG1, TTC4, SGO1, ADGRA1, SCPEP1, APOL6, SHARPIN, AMPH, LRRC4, LATS1, CORO2A, PODNL1, MYT1L, LRRC49, HIPK4, CAMK2A, CYLD, RHOQ, RASSF5, GP5, STK11, ACSL4,
CDK7, KRABD4, LRRC43, RAP1A, ECM2, SLC9A3, TLR8, LRRC8E, VRK2, IGSF1, EPYC, LMF1, PPP4R3B, EPHB2, RHOV, DRC3, MAGIX, STX3, ZFP36, POLD1, SGK2, RSU1, RAF1, XPO1, GORASP2,
ZNF771, AR, DUSP9, SAV1, RHOB, DUSP5, STK32A, UPF3B, LRCH3, LRCH4, LRRC23, LRIT3, RNF138, DEK, PRKAA1, MXRA5, ANO7, RND3, FLRT1, LRTM2, PSMA6, PARD6A, ANKMY1, LRMDA, RGS2,
CDK16, HORMAD1, AURKB, SSH2, STAG2, ZNF146, ALG13, LRTM1, DIS3, RHOH, CASP3, MAPK15, MOB1B, TLR1, LGR6, HSP90AA1, MOB2, PPP1R37, TSKU, TAF5L, AIP, NOTCH2NLA, OGFOD1, NHERF1, LRGUK,
SOCS5, BRF1, HPRT1, IRAK4, BIN2, AKT2, DRC5, RPL12, MAPKAPK3, PSKH1, MYO1C, MYO1G, MOS, FANCB, EIF2S3, TLR4, STK24, ULK3, TSSK6, CASK, MSN, SNRPA1, HUWE1, YWHAH, CDC7,
RHOG, UBXN1, ENOX2, RAB33A, TRAF3IP3, RHOC, LRRC7, LRRC37A3, LRRN1, PHPT1, PKMYT1, FMOD, LRRTM1, SF3A3, LRRN2, LINGO1, SLC2A10, NSF, CDK10, CCM2, NDUFAF1, KERA, MAGT1, ISOC1, DAPK2,
MYO5A, RPS6KB1, ARL8B, RAC2, LRRC52, LRFN3, PLPBP, LRRC10, VASN, BRD2, UBE2B, DUSP28, RIPOR3, CHEK2, RHEB, TRIP11, LRRC38, DYNLL1, POLD2, TRAF6, VRK3, SLC2A6, RAP2A, ARL5B, CDK3,
JAKMIP3, ENDOV, ADGRA2, RPS27, TLR3, DUSP21, NRROS, CORO1B, TLR7, MYL9, TRIL, CDK5, PTPDC1, PRELP, EGF, ANP32B, MYO5B, STRIP2, DAPK3, LRRC46, SOCS2, MYO1D, TNIK, NIM1K, OXSR1,
SLK, DMAP1, CAMK1G, GOLGA1, TNS1, MAPK3, CDKN3, PRKAA2, RAB8A, TLR10, CETN3, CALM2, PABIR2, YWHAG, DNAAF1, MBNL3, LRRC20, YAP1, CDKL2, AURKA, NKRF, TSSK4, HRAS, SCMH1, LRRC37A2,
FRMD7, MAPK7, WASL, THOC2, LRIG2, SCML2, DUSP14, MCTS1, RCOR2, UBE2A, TNS3, PSKH2, PPP4R3A, PRKACA, CAPNS1, DEPP1, YWHAZ, PPP2R2B, ARPC1A, RAC3, PPP2R2A, CALML4, SMNDC1, STK4, LRRC19,
LRRC40, MOB1A, DUSP4, LRRC70, PPP2CB, BUB1B, GAK, MBP, LRRC8A, MYLK4, CDK9, STYX, MAPK1, PGCKA1, WAS, MAPK12, CSNK2A2, XRRA1, RASSF6, MST1, DYRK4, LRWD1, PRKAG2, MAP2K2, DLEU7,
ASB15, MARCHF7, MAPKAPK5, ZFP36L2, CRB3, LRRC53, DUSP22, LRRC30, BAZ1B, MAPK9, PODN, BRD3, BRWD3, YWHAB, LRRC1, GSK3B, LRRC59, YWHAQ, RHOBTB2, TSSK2, DCPH1, CDKL4, IRAK2, SRPK3, AP1S2,
FGFR1OP2, SSH1, URI1, ASF1A, LRRN4, RALBP1, CALM1, LRRC63, PSMD10, LATS2, CORO2B, MAPK6, IGSF10, MOB3B, RXFP1, PPP2R5C, SNED1, PDIA4, LRRC69, GCC2, LRRC17, PIP4K2B, PTEN, ZNF48, TLR2,
VRK1, FLII, CNTRL, KLHL15, EPM2A, PDCD10, PAK4, SEPTIN2, HSPE1-MOB4, CSNK2A1, RLIM, PIDD1, PTPA, SLC12A2, DCN, LRRC3C, CDK15, RBM12B, DNAJC6, OGN, ARF1, CAP1, LRR1, MAB21L4, LRRC39,
PPP2R1A, SMG1, B3GNT6, LRRIQ4, CAMTA1, STK39, ZNF541, CDC42BPA, PDPK1, APOOL, CORO1C, ATP6AP2, LRRC32, FRK, MAPK11, PLD1, OMD, MFHAS1, EIF1AX, LCAT, STRIP1, CRB1, OPTC, BRDT, LRRTM2,
CORO6, NEK3, AKT3, FTL, EML2, TEAD1, CAMK1D, YWHAE, SLC27A3, STK25, KRAS, CDK6, TBC1D31, PRKACG, ELOB, PROSER2, RCOR3, DUSP1, SLC2A13, HMOX2, GNAT3, RBM12, RND1, TSSK1B, LRRC3B,
ZMAT1, DUSP6, USP4, MCF2, LRCH2, PDK3, SLMAP, CDK2, MYO1E, RAP1B, MAPK14, PPM1B, IKBKB, LRRC4C, PI4KB, RNASEH2B, COQ8A, MAPKAPK2, MAP2K1, PIM2, LRRTM4, LRRC66, TMEM63C, LINGO4, TEN1-CDK3,
PPP2R2C, SSNA1, LRRIQ3, PPP1CB, CPN2, LRFN5, GOLGA2, RXFP2, IGIP, CORO1A, DGKZ, PPP2CA, DUSP29, RIPOR1, GET4, LRRC28, ADGRA3, AURKC, RADX, CDKL1, BIN1, STYXL1, LRRC3, NYX, ASAP3,
LRG1, CETN1, RHOF, PLA2G15, CDC42, FRY, CDK4, NR1D2, TBCB, SIKE1, NOTCH2, SRC, EML1, GP1BA, PCCA, MYO1H, PTPN12, STK32C, CAB39, HS6ST2, LRRIQ1, MAPK8, LINGO2, LRRK2, STK32B,
ZNF484, DIS3L, A1BG-AS1, LRRC58, CETN2, RAC1, CSNK2B, RHOA, STK17B, DUSP13B, ARF6, CAB39L, MYO1A, RPS6KA3, BRD4, TAF5, DIS3L2, SLIT3, RHOBTB1, CAMK2G, LRRC26, PPP2R5E, RAB11A, TSSK3, HELZ2,
SRPK2, GRB14, CRBN, ITGB1BP1, TPTE2, STRN, SPRY2, MED6, CTTNBP2, CHAD, CRB2, DUSP10, MACF1, ITGA4, BIN3, SNX17, MPP2, PSMD5, RAP2C, PARD3, AMMECR1, SZRD1, HS6ST3, PPP1CC, PIM1,
RHOU, PSME3, UBE2N, SCRIB, RND2, NOTCH3, SHOC2, SCGN, LRRC10B, NUP62CL, LINGO3, CUL4B, LRSAM1, SLC9A7, STK10, DNAAF11, RDX, PARD6B, SRPRA, STYXL2, CAMK2D, LRRK1, SAT2, STK38, MOB3C,
LRRC61, SLC2A8, CAMK4, TLR6, RHOBTB3, DUSP26, LRRC24, LRCH1, CAMK1, RHOD, LUM, STK16, ELP4, DUSP12, DUSP16, ZNF524, SEPHS1, TRIM38, UBE2O, MYL12A, LGR4, TNS4, BUB1, MYO1B, GOLPH3,
PIM3, HMGB3, ERBIN, BAZ2B, COX7B, CDC14A, WBP2, NLRP11, PXN, TAOK1, NOSIP, SSH3, GALP, LRIG3, LRRCC1, DUSP2, ADAMTS1, ABCB7, DUSP8, DUSP7, ISLR2, NUAK2, WDR64, CALM3, PPP1R7,
BRSK1, AIFM1, GOLGA6L2, LYN, DUSP3, MAP2K3, MAP2K6, PABIR3, BCKDK, LRRC8B, EEF2K, RBMX, NHERF2, TPBG, ZFP36L1, RPS24, SCYL1, FAT2, STK38L, SLIT1, LRRC2, PSME2, PNCK, NUAK1, HCK,
LRRD1, STRADB, SGK1, LRRC55, ATG4B, CDK17, SLC2A12, COQ2, GP9, CSNK2A3, LRRC9, PPP2R2D, MAPK10, SARAF, TPTE, MAPK13, RASSF2, CDC20, LRFN4, COMMD1, DUSP19, CAPN2, CTTNBP2NL, POLA1, PRKACB,
SFN, SGK3, ATIC, BRSK2, WWC1, PI4KA, TNS2, PRKAG1, SNRPB, ARL5A, TBC1D10A, RTN4RL1, PDCD5, CDK18, FZR1, LRFN1, LRRTM3, POPDC1, EZR, LRRC4B, STRN4, RTN4R, LRRC37A, TCP1, CD180,
RPS6KB2, FLRT3, NOTCH1, PDCD6, PGK2, PRKX, LETMD1, LY6K, CDC14B, OMG, CDK1, FRYL, DTYMK, ISLR, LGR5, NRAS, TWF2, TBCD, TBL1X, DUSP15, STK3, AKTIP, ARF5, DUSP18, CEP97,
WWTR1, RWDD4, NEK6, LRRC15, MAP3K19, OR13H1, LRRC8C, LRRC56, TLR9, TPBGL, KRIT1, CDC20B, CHADL, DNAL1, SMURF1, NKAP, CHEK1, PHKG1, MAP7, ATP11C, RTN4RL2, ANKLE1, HMGN5, PDIK1L, LMAN1L,
MOB4, LRRC57, BMP7, GP1BB, NEK7
